Gene set: TG(20:2n6/24:1(15Z)/22:5(4Z,7Z,10Z,13Z,16Z))
Species: Homo sapiens
Database: Harmonizome dataset HMDB Metabolites of Enzymes
Link: http://www.hmdb.ca/metabolites/HMDB53451
Set type: metabolite
Association: protein-metabolite associations by manual literature curation
Measurement: association by literature curation

Genes (34):
MTTP LIPG MOGAT2 SLC27A1 LIPA PNLIPRP2 LPL APOA1 APOE LIPC APOA5 CPT1B APOB CES1 PNPLA4 LIPE CETP CEL MGLL CPT1A PLB1 PNLIPRP1 DGAT2 APOC3 P4HB
APOA4 MOGAT1 MOGAT3 DGAT1 LIPF CPT2 PNPLA3 PNLIP CD36
